GO term: drinking behavior
Species: Canis lupus familiaris
Database: Gene Ontology annotations
Description: The specific behavior of an organism relating to the intake of liquids, especially water.
Identifier: GO:0042756
Synonyms: drinking behaviour
Parent terms: is a feeding behavior
Child terms with annotated genes: angiotensin-mediated drinking behavior (1)
Aspect: biological process
Evidence codes: IEA electronic annotation

Genes annotated directly (1):
- EN1 (engrailed homeobox 1): involved in, IEA

Further genes annotated to more specific terms (1):
- ACE2 (angiotensin converting enzyme 2)
